HADHB
Homo sapiens, miEAA, NPInter mature

microRNAs (118):
- hsa-miR-10b-3p
- hsa-miR-1197
- hsa-miR-1202
- hsa-miR-1207-3p
- hsa-miR-122-3p
- hsa-miR-1229-3p
- hsa-miR-124-3p
- hsa-miR-1256
- hsa-miR-125b-2-3p
- hsa-miR-1283
- hsa-miR-1287-5p
- hsa-miR-1297
- hsa-miR-1303
- hsa-miR-130b-3p
- hsa-miR-1323
- hsa-miR-1324
- hsa-miR-140-3p
- hsa-miR-146a-3p
- hsa-miR-146b-3p
- hsa-miR-155-3p
- hsa-miR-16-2-3p
- hsa-miR-183-3p
- hsa-miR-1909-3p
- hsa-miR-1911-3p
- hsa-miR-193b-3p
- hsa-miR-194-3p
- hsa-miR-195-3p
- hsa-miR-197-3p
- hsa-miR-1972
- hsa-miR-199a-3p
- hsa-miR-199b-3p
- hsa-miR-19a-3p
- hsa-miR-19b-1-5p
- hsa-miR-203a-3p
- hsa-miR-205-3p
- hsa-miR-21-3p
- hsa-miR-211-5p
- hsa-miR-216a-3p
- hsa-miR-224-3p
- hsa-miR-26a-2-3p
- hsa-miR-26b-3p
- hsa-miR-296-3p
- hsa-miR-29a-3p
- hsa-miR-29b-2-5p
- hsa-miR-301a-3p
- hsa-miR-30a-3p
- hsa-miR-30b-3p
- hsa-miR-30c-1-3p
- hsa-miR-30d-3p
- hsa-miR-30e-3p
- hsa-miR-3117-3p
- hsa-miR-3120-3p
- hsa-miR-3123
- hsa-miR-3129-5p
- hsa-miR-3131
- hsa-miR-3143
- hsa-miR-3149
- hsa-miR-3171
- hsa-miR-3190-5p
- hsa-miR-3192-5p
- hsa-miR-32-3p
- hsa-miR-335-3p
- hsa-miR-33a-3p
- hsa-miR-33b-3p
- hsa-miR-374a-3p
- hsa-miR-374b-3p
- hsa-miR-376a-5p
- hsa-miR-4255
- hsa-miR-4256
- hsa-miR-4257
- hsa-miR-4269
- hsa-miR-4276
- hsa-miR-4280
- hsa-miR-4295
- hsa-miR-4317
- hsa-miR-4320
- hsa-miR-4328
- hsa-miR-450b-3p
- hsa-miR-486-3p
- hsa-miR-494-3p
- hsa-miR-506-3p
- hsa-miR-507
- hsa-miR-512-3p
- hsa-miR-515-3p
- hsa-miR-518a-3p
- hsa-miR-519e-3p
- hsa-miR-520d-3p
- hsa-miR-522-3p
- hsa-miR-524-3p
- hsa-miR-527
- hsa-miR-543
- hsa-miR-545-3p
- hsa-miR-548b-3p
- hsa-miR-548c-3p
- hsa-miR-548l
- hsa-miR-548o-3p
- hsa-miR-548p
- hsa-miR-556-3p
- hsa-miR-557
- hsa-miR-561-3p
- hsa-miR-564
- hsa-miR-577
- hsa-miR-586
- hsa-miR-587
- hsa-miR-589-3p
- hsa-miR-609
- hsa-miR-611
- hsa-miR-616-3p
- hsa-miR-624-3p
- hsa-miR-628-3p
- hsa-miR-629-3p
- hsa-miR-651-5p
- hsa-miR-7-2-3p
- hsa-miR-744-3p
- hsa-miR-767-3p
- hsa-miR-875-3p
- hsa-miR-935
- hsa-miR-944
